GO term: protein-RNA complex assembly
Species: Xenopus laevis
Database: Gene Ontology annotations
Description: The aggregation, arrangement and bonding together of proteins and RNA molecules to form a ribonucleoprotein complex.
Identifier: GO:0022618
Synonyms: ribonucleoprotein complex assembly; RNA-protein complex assembly; RNP complex assembly
Parent terms: is a protein-containing complex assembly; is a protein-RNA complex organization; part of ribonucleoprotein complex biogenesis
Child terms with annotated genes: ribosomal large subunit assembly (4); ribosomal small subunit assembly (2); spliceosomal complex assembly (18); generation of catalytic spliceosome for first transesterification step (1); generation of catalytic spliceosome for second transesterification step (1); spliceosomal snRNP assembly (18); spliceosomal conformational changes to generate catalytic conformation (2); small nucleolar ribonucleoprotein complex assembly (4); formation of translation preinitiation complex (1); formation of cytoplasmic translation initiation complex (24); mRNA splice site recognition (8); RISC complex assembly (4)
Aspect: biological process
Evidence codes: IEA electronic annotation

Genes annotated directly (2):
- snrpf.S (small nuclear ribonucleoprotein polypeptide F S homeolog): acts upstream of or within, IEA
- strap.L (serine/threonine kinase receptor associated protein L homeolog): acts upstream of or within, IEA

Further genes annotated to more specific terms (74):
- clns1a.L (chloride channel, nucleotide-sensitive, 1A L homeolog)
- clns1a.S (chloride channel, nucleotide-sensitive, 1A S homeolog)
- clp1.L (cleavage factor polyribonucleotide kinase subunit 1 L homeolog)
- ddx42.L (DEAD-box helicase 42 L homeolog)
- dhx9.L (DEAH-box helicase 9 L homeolog)
- eif2d.S (eukaryotic translation initiation factor 2D S homeolog)
- eif3a.L (eukaryotic translation initiation factor 3 subunit A L homeolog)
- eif3a.S (eukaryotic translation initiation factor 3 subunit A S homeolog)
- eif3b.L (eukaryotic translation initiation factor 3 subunit B L homeolog)
- eif3b.S (eukaryotic translation initiation factor 3 subunit B S homeolog)
- eif3c.L (eukaryotic translation initiation factor 3 subunit C L homeolog)
- eif3c.S (eukaryotic translation initiation factor 3 subunit C S homeolog)
- eif3d.S (eukaryotic translation initiation factor 3 subunit D S homeolog)
- eif3e.L (eukaryotic translation initiation factor 3 subunit E L homeolog)
- eif3e.S (eukaryotic translation initiation factor 3 subunit E S homeolog)
- eif3f.S (eukaryotic translation initiation factor 3 subunit F S homeolog)
- eif3g.L (eukaryotic translation initiation factor 3 subunit G L homeolog)
- eif3g.S (eukaryotic translation initiation factor 3 subunit G S homeolog)
- eif3h.L (eukaryotic translation initiation factor 3 subunit H L homeolog)
- eif3h.S (eukaryotic translation initiation factor 3 subunit H S homeolog)
- eif3i.L (eukaryotic translation initiation factor 3 subunit I L homeolog)
- eif3i.S (eukaryotic translation initiation factor 3 subunit I S homeolog)
- eif3j.L (eukaryotic translation initiation factor 3 subunit J L homeolog)
- eif3j.S (eukaryotic translation initiation factor 3 subunit J S homeolog)
- eif3k.L (eukaryotic translation initiation factor 3 subunit K L homeolog)
- eif3k.S (eukaryotic translation initiation factor 3 subunit K S homeolog)
- eif3l.L (eukaryotic translation initiation factor 3 subunit L L homeolog)
- eif3l.S (eukaryotic translation initiation factor 3 subunit L S homeolog)
- eif3m.L (eukaryotic translation initiation factor 3 subunit M L homeolog)
- eif3m.S (eukaryotic translation initiation factor 3 subunit M S homeolog)
- gemin2.S (gem nuclear organelle associated protein 2 S homeolog)
- gemin4.L (gem nuclear organelle associated protein 4 L homeolog)
- gemin6.L (gem nuclear organelle associated protein 6 L homeolog)
- gemin6.S (gem nuclear organelle associated protein 6 S homeolog)
- gemin8.L (gem nuclear organelle associated protein 8 L homeolog)
- gemin8.S (gem nuclear organelle associated protein 8 S homeolog)
- isy1.L (ISY1 splicing factor homolog L homeolog)
- khdc4.L (KH domain containing 4, pre-mRNA splicing factor L homeolog)
- luc7l.L (LUC7-like L homeolog)
- luc7l.S (LUC7-like S homeolog)
- luc7l2.S (LUC7-like 2 pre-mRNA splicing factor S homeolog)
- luc7l3.L (LUC7-like 3 pre-mRNA splicing factor L homeolog)
- luc7l3.S (LUC7-like 3 pre-mRNA splicing factor S homeolog)
- mrm2.S (mitochondrial rRNA methyltransferase 2)
- mrto4.L (MRT4 homolog, ribosome maturation factor L homeolog)
- naf1.L (nuclear assembly factor 1 ribonucleoprotein L homeolog)
- nop53.L (NOP53 ribosome biogenesis factor L homeolog)
- nopchap1.L (NOP protein chaperone 1 L homeolog)
- nopchap1.S (NOP protein chaperone 1 S homeolog)
- prmt7.L (protein arginine methyltransferase 7 L homeolog)
- prpf31.L (pre-mRNA processing factor 31 L homeolog)
- prpf31.S (pre-mRNA processing factor 31 S homeolog)
- rbm5.L (RNA binding motif protein 5 L homeolog)
- rbm5.S (RNA binding motif protein 5 S homeolog)
- rpf2.S (ribosome production factor 2 homolog S homeolog)
- rpsa.L (ribosomal protein SA L homeolog)
- rpsa.S (ribosomal protein SA S homeolog)
- sf3b1.L (splicing factor 3b subunit 1 L homeolog)
- sf3b1.S (splicing factor 3b subunit 1 S homeolog)
- shq1.L (SHQ1, H/ACA ribonucleoprotein assembly factor L homeolog)
- snrpc.S (small nuclear ribonucleoprotein polypeptide C S homeolog)
- snrpd1.S (small nuclear ribonucleoprotein D1 polypeptide S homeolog)
- snrpd3.L (small nuclear ribonucleoprotein D3 polypeptide L homeolog)
- snrpd3.S (small nuclear ribonucleoprotein D3 polypeptide S homeolog)
- snrpe.L (small nuclear ribonucleoprotein polypeptide E L homeolog)
- snrpe.S (small nuclear ribonucleoprotein polypeptide E S homeolog)
- snrpg.L (small nuclear ribonucleoprotein polypeptide G L homeolog)
- snrpg.S (small nuclear ribonucleoprotein polypeptide G S homeolog)
- srsf10.S (serine/arginine-rich splicing factor 10 S homeolog)
- tarbp2.L (TARBP2 subunit of RISC loading complex L homeolog)
- tarbp2.S (TARBP2 subunit of RISC loading complex S homeolog)
- usp39.L (ubiquitin specific peptidase 39 L homeolog)
- usp39.S (ubiquitin specific peptidase 39 S homeolog)
- yju2.L (YJU2 splicing factor homolog L homeolog)
